Curated Gene Ontology annotations of one organism
Evidence codes: ISS sequence or structural similarity

calcium-mediated signaling (biological process, GO:0019722)
- DEFB1 (Beta-defensin 1): involved in, ISS

defense response to Gram-negative bacterium (biological process, GO:0050829)
- DEFB1: involved in, ISS

defense response to Gram-positive bacterium (biological process, GO:0050830)
- DEFB1: involved in, ISS

positive regulation of flagellated sperm motility involved in capacitation (biological process, GO:0060474)
- DEFB1: involved in, ISS

CCR6 chemokine receptor binding (molecular function, GO:0031731)
- DEFB1: enables, ISS

identical protein binding (molecular function, GO:0042802)
- DEFB1: enables, ISS

extracellular region (cellular component, GO:0005576)
- DEFB1: located in, ISS

membrane (cellular component, GO:0016020)
- DEFB1: located in, ISS

microvesicle (cellular component, GO:1990742)
- DEFB1: located in, ISS

sperm midpiece (cellular component, GO:0097225)
- DEFB1: located in, ISS

Organism: Cercopithecus erythrogaster
